root tip, root
Oryza sativa, Plant Cell Marker DataBase

Plant Ontology: PO:0000025
Tissue: root

Markers, bulk rna-seq evidence (23):
- LOC9267919 (protein ARABIDILLO 2)
- LOC_Os11g15250
- LOC4331597 (xyloglucan galactosyltransferase KATAMARI1 homolog)
- LOC_Os08g30500
- LOC4350841 (uncharacterized protein At5g01610)
- LOC4324580 (protein DJ-1 homolog B)
- LOC9268117 (GPI-anchored protein LLG1)
- LOC4334245 (uncharacterized LOC4334245)
- Os01g0269600
- LOC9268288 (type I inositol polyphosphate 5-phosphatase 10)
- LOC136356457 (uncharacterized LOC136356457)
- LOC4339543 (gallate 1-beta-glucosyltransferase 84A24)
- LOC4335443 (uncharacterized LOC4335443)
- LOC4334566 (pentatricopeptide repeat-containing protein At2g41080)
- Os12g0112900
- LOC4347594 (UDP-glucosyltransferase UGT13248)
- LOC107275964 (uncharacterized LOC107275964)
- LOC4336010 (synaptonemal complex protein ZEP1-like)
- LOC4328301 (protein At-4/1)
- LOC_Os01g01910
- LOC4328673 (BIIDXI-like protein At5g11420)
- LOC4345366 (lipid phosphate phosphatase 2)
- Os04g0371600

Markers, experimental evidence (4):
- LOC_Os03g43400: PMID 21914651
- LOC_Os04g41970: PMID 21976713
- LOC_Os06g39590: PMID 21736653
- LOC_Os06g44970: PMID 26254327
